Organism: Homo sapiens
Source: ChEA3 tissue library, skin
Content: genes co-expressed with the factor in samples of this tissue

Co-expressed genes (300):
NIPA2P1, SLC9B1P3, AC136352.2, MRGPRG, REXO1L2P, USP17L19, USP17L12, RP11-451H23.2, USP17L21, FAM231A, TAAR1, OR52M1, RP11-69H14.9, OR10T1P, RP11-200A13.3, RP11-735A19.2, PPP1R26P2, TRIM51HP, AP000435.3, BNIP3P36, NOS2P1, NIPA2P5, OR51A6P, OR51G2, RP3-437C15.2,
SCGB1D5P, RP11-81M19.1, BNIP3P30, AC006499.4, GS1-590J6.2, VN2R10P, OR6K2, NOS2P2, OR6M3P, GGTLC3, RP11-356C4.6, RP11-129H15.4, OR5D14, OR2AJ1, TFAP2D, CICP2, NTF6G, GGTLC2, RP11-393K19.1, GGTLC1, RP11-339F13.2, APOA5, SOCS5P2, PHKG1P2, SLC32A1,
RP11-44K6.5, CTD-2022H16.3, FAM90A17, OR2AG1, CYP2D6, AC020915.2, OR1N2, RP4-730D4.1, OR5H15, RP13-75G22.1, MRPS17P9, SOCS5P1, ART1, AC073135.3, RP11-44F21.4, RP11-626K17.5, RP11-382B18.3, TRIM43CP, RP11-637O19.3, GMCL1P2, PCDHA14, CICP9, GPRASP3P1, AC139712.2, PRELID3BP6,
AC080125.1, RP13-395E19.2, LHFPL7, CSPG4P13, CDC37P1, GPR148, USP17L15, GPR25, RP5-981L23.2, KRT18P54, KRT18P29, PMM2P1, ABHD17AP4, HMGB3P6, MRGPRE, RP11-616L12.4, RP11-395L14.13, SLC22A7, SBF1P1, RP4-614C10.4, DYNC1I2P1, PRAMEF14, RP11-227D13.2, SPATA31E1, RP11-373N24.2,
NLRP6, NDUFAF4P1, KRT8P35, OSBPL9P4, MROH3P, RP11-173G21.1, HTR3E, OR11I1P, RP11-147L13.7, GRK1, AGRP, RP11-313I2.13, SCRT2, DUSP8P1, DNAJA1P1, RP11-101B14.1, ABHD17AP6, AC009948.7, GGT3P, GGT1, RP11-433C9.3, EIF4BP3, GGTLC5P, KHSRPP1, CICP13,
RP1-180M12.1, ADGRB1, USP17L22, RP11-73B2.6, KRT8P38, TPBGL, PCDHB8, CA15P2, RP11-757F18.3, USP17L20, GRID2IP, ZAN, DPRXP7, VWA2, HNRNPA1P10, SIRPAP1, RP4-592A1.2, HK2P1, RP11-529J17.1, CTD-2272D18.2, SSTR3, RP11-284B18.3, RP11-248C1.3, AC005539.2, TUBB8P9,
GCM2, ADGRF3, RP11-443I9.1, C19orf67, OR2AG2, DUX4, USP17L16P, EGLN1P1, USP24P1, SETP20, ELOA3BP, MTATP6P7, TDRD5, RAB1C, OR2B2, KIR2DL3, SCN10A, TUBB8P4, RP4-560B9.4, RP11-758I14.2, DGKZP1, CH17-140K24.8, LDC1P, ANP32BP1, KRT17P3,
RP11-359B20.1, POM121L6P, CCKBR, RPS3AP25, HNRNPA1P7, MAGED4, PHF24, DOC2GP, LETM1P2, CTD-3006G17.2, ZNF209P, ABCB11, FOXI3, FOLH1B, RP5-837M10.1, CTD-3214H19.4, FBN3, ADAMTS7P3, EPO, AHCYP2, ZNF727, GABRR2, RP11-530N7.2, ESRRAP2, GRM1,
CPNE6, SOX18, AC139103.1, RP11-527L4.9, KRT8P47, RP11-76H14.2, SMARCE1P3, DDX11L10, OTOG, PLEKHA7, IHO1, C16orf82, ARF4P3, CTD-2319I12.10, BRAT1, ZNF541, MYH6, WFIKKN2, STAC2, LARP1BP1, PAQR5, RACK1, REM1, SFRP5, GPHA2,
STYXL2, PRSS51, CROCCP4, CRYBA1, ZNF263, KRTAP10-4, SPPL2B, KRT8P36, BPIFA3, MAP1LC3C, MUC22, RP11-302K17.3, NOP56, TMEM25, ADAMTS17, KRT18P5, KRT18P52, GPBAR1, LHFPL1, GAS2, RP1-21O18.3, SLC25A45, KRT18P4, RP11-566K19.5, ESPNP,
RP11-241J12.1, HOXC5, EIF1P3, KCNJ4, AL358852.1, CALCB, RP11-12M9.3, GOLGA8G, CHGA, KRTAP5-11, ARR3, ANKRD30BP3, RP11-701H24.9, CIMIP2C, RP11-350E12.5, GTF2IP5, MFSD6L, FAAH, USP17L9P, RP11-214J9.1, VTA1P1, FXYD1, AP000721.4, MPPED1, SETD9,
CYP4F29P, RP11-262M14.2, RBMS2P1, SLC6A12, SUPT20HL1, TSPEAR, FZD8, RP11-397G17.1, LRRN4, DDX39B, PCDHB12, PKMP3, PCDHB5, HES5, UGT1A8, TUBA3D, CCNP, YPEL5P2, RPL7P15, CSRNP3, WBP1, AC005534.6, RP11-38O23.4, ADAMTS20, TAS2R5

Transcription factor: ZNF705A (zinc finger protein 705A)
